Organism: Rattus norvegicus
Source: Rat Genome Database disease ontology annotations
Evidence codes: ISO sequence orthology

Genes annotated directly (1):
- Lmx1b (LIM homeobox transcription factor 1 beta): ISO from OMIM; ISO from ClinVar PMID:15498463

Disease: Salcedo Syndrome
Identifier: DOID:9006677
Synonyms: focal segmental glomerulosclerosis 10; FSGS10; glomerular basement membrane disease, nail-patella syndrome type; nail patella like renal disease
Parent terms: is a focal segmental glomerulosclerosis; is a nail-patella syndrome
